Organism: Homo sapiens
Source: miEAA, miRTarBase mature

microRNAs (5):
- hsa-miR-92a-3p
- hsa-miR-106b-5p
- hsa-miR-21-5p
- hsa-miR-222-3p
- hsa-miR-615-3p

microRNA set: ZFYVE16
